# PAX5

Organism: Homo sapiens
Source: Harmonizome dataset JASPAR Predicted Transcription Factor Targets
Set type: transcription factor
Association: target gene-transcription factor associations predicted using known transcription factor binding site motifs
Measurement: association by computational motif search

paired box 5. This gene encodes a member of the paired box (PAX) family of transcription factors. The central feature of this gene family is a novel, highly conserved DNA-binding motif, known as the paired box. Paired box transcription factors are important regulators in early development, and alterations in the expression of their genes are thought to contribute to neoplastic transformation. This gene encodes the B-cell lineage specific activator protein that is expressed at early, but not late stages of B-cell differentiation. Its expression has also been detected in developing CNS and testis and so the encoded protein may also play a role in neural development and spermatogenesis. This gene is located at 9p13, which is involved in t(9;14)(p13;q32) translocations recurring in small lymphocytic lymphomas of the plasmacytoid subtype, and in derived large-cell lymphomas. This translocation brings the potent E-mu enhancer of the IgH gene into close proximity of the PAX5 promoter, suggesting that the deregulation of transcription of this gene contributes to the pathogenesis of these lymphomas. Alternative splicing results in multiple transcript variants encoding different isoforms. [provided by RefSeq, Jul 2013] (NCBI Entrez Gene Database, 5079)

Genes (5):
PRSS35, VAMP7, CCL28, ATP6V0A2, SPTLC1

Link: http://www.ncbi.nlm.nih.gov/gene/5079
